GO term: WASH complex
Species: Xenopus laevis
Database: Gene Ontology annotations
Description: A protein complex that localizes at the surface of endosomes, where it recruits and activates the Arp2/3 complex to induce actin polymerization. In human, the WASH complex is composed of F-actin-capping protein subunits alpha and beta, WASH1, FAM21, KIAA1033, KIAA0196 and CCDC53.
Identifier: GO:0071203
Parent terms: is a protein-containing complex; part of cytoplasm
Aspect: cellular component
Evidence codes: IEA electronic annotation; ISS sequence or structural similarity

Genes annotated directly (6):
- washc3.L (WASH complex subunit 3 L homeolog): part of, IEA; ISS
- washc5.S (WASH complex subunit 5 S homeolog): part of, IEA
- washc1.L (WASH complex subunit 1 L homeolog): part of, IEA; ISS
- capza1.L (capping actin protein of muscle Z-line subunit alpha 1 L homeolog): part of, ISS
- washc4.S (WASH complex subunit 4 S homeolog): part of, IEA
- washc4.L (WASH complex subunit 4 L homeolog): part of, IEA
